Disease: Houge-Janssens syndrome 1
Species: Homo sapiens
Database: GenCC gene-disease validity submissions
Identifier: MONDO:0014602

Genes (1):
- PPP2R5D (protein phosphatase 2 regulatory subunit B'delta): definitive (autosomal dominant, Ambry Genetics); strong (autosomal dominant, Genomics England PanelApp); strong (autosomal dominant, Labcorp Genetics (formerly Invitae)) PMID:26576547 PMID:28867141; supportive (autosomal dominant, Orphanet) PMID:26168268; 2 more
